positive regulation of protein homooligomerization (GO:0032464)
Homo sapiens, miEAA, GO Annotations indirect mature

microRNAs (5):
hsa-miR-20a-5p, hsa-miR-335-5p, hsa-miR-409-5p, hsa-miR-92a-3p, hsa-miR-92b-3p
